# PMC6343723-kcbt-20-02-1523849-s001.docx-0-BRAF BRAF

Organism: Homo sapiens
Source: Enrichr library Rummagene kinases
Set type: gene sets mined from supplementary tables of open-access papers
Resource: https://rummagene.com/

Genes (20):
- CARD11 (caspase recruitment domain family member 11)
- CDH5 (cadherin 5)
- CCNE1 (cyclin E1)
- BRCA2 (BRCA2 DNA repair associated)
- CDH1 (cadherin 1)
- CDK6 (cyclin dependent kinase 6)
- CD79A (CD79a molecule)
- CDKN2B (cyclin dependent kinase inhibitor 2B)
- BRCA1 (BRCA1 DNA repair associated)
- CDKN2A (cyclin dependent kinase inhibitor 2A)
- CCND1 (cyclin D1)
- CDK8 (cyclin dependent kinase 8)
- CCND2 (cyclin D2)
- CDKN2C (cyclin dependent kinase inhibitor 2C)
- CDH2 (cadherin 2)
- CCND3 (cyclin D3)
- CD79B (CD79b molecule)
- CDK4 (cyclin dependent kinase 4)
- CBL (Cbl proto-oncogene)
- CDH20 (cadherin 20)

Study: PMC6343723
